Organism: Mus musculus
Source: Enrichr library MGI Mammalian Phenotype Level 4 2024
Set type: genes associated with a phenotype
Resource: http://www.informatics.jax.org/

Genes (45):
Aff3, Akt3, Ank2, Ap4e1, App, Arhgap5, Arid1b, Cdk5r1, Clip2, Ctnnb1, Cul3, Draxin, Eif4h, Emx2, Fyn, Fzd3, Gfap, Hfe, Kif3b, Map1b, Map3k12, Mycbp2, Myt1l, Nipbl, Npc1,
Pdzd8, Pfdn1, Ppm1l, Pycr2, Robo1, Rpgrip1l, Shtn1, Slc12a6, Slc33a1, Sox2, Spock3, Suz12, Svbp, Trappc9, Trim67, Ulk4, Usp14, Wasf1, Zdhhc9, Zic2

Gene list: Decreased Corpus Callosum Size MP:0000781
